progressive familial intrahepatic cholestasis 5
Mus musculus, Alliance of Genome Resources disease annotations

A progressive familial intrahepatic cholestasis characterized by autosomal recessive inheritance of intralobular cholestasis with onset in the neonatal period that has material basis in mutation in the NR1H4 gene on chromosome 12q.

Identifier: DOID:0070225
Synonyms: NR1H4 deficiency; NR1H4-RELATED CONDITION; PFIC5
Parent terms: is a autosomal recessive disease; is a progressive familial intrahepatic cholestasis
Evidence codes: IEA electronic annotation

Associated genes (1):
- Nr1h4 (nuclear receptor subfamily 1, group H, member 4): implicated via orthology, IEA based on NR1H4 (Hsa)
